Organism: Rattus norvegicus
Source: Gene Ontology annotations
Aspect: biological process
Evidence codes: IMP mutant phenotype; ISO sequence orthology; ISS sequence or structural similarity

Genes annotated directly (2):
- Cxadr (CXADR cell adhesion molecule): involved in, ISS; ISO
- Kit (KIT proto-oncogene receptor tyrosine kinase): involved in, IMP PMID:9283007

Genes annotated directly: acts upstream of or within, ISO (7):
- Tgfb1 (transforming growth factor, beta 1)
- Dmrt1 (doublesex and mab-3 related transcription factor 1)
- Tgfbr1 (transforming growth factor, beta receptor 1)
- Cxcl12 (C-X-C motif chemokine ligand 12)
- Itgb1 (integrin subunit beta 1)
- Foxc1 (forkhead box C1)
- Cxcr4 (C-X-C motif chemokine receptor 4)

GO term: primordial germ cell migration
The orderly movement of a cell specialized to produce haploid gametes through the embryo from its site of production to the place where the gonads will form.
Identifier: GO:0008354
Synonyms: embryonic germ cell migration
Parent terms: is a cell migration; part of gamete generation
